Organism: Homo sapiens
Source: DGIdb

Targets (7):
- ADH1A (alcohol dehydrogenase 1A (class I), alpha polypeptide): PharmGKB
- ADH1B (alcohol dehydrogenase 1B (class I), beta polypeptide): PharmGKB
- ALDH2 (aldehyde dehydrogenase 2 family member): PharmGKB
- AR (androgen receptor): DTC
- PGM1 (phosphoglucomutase 1): PharmGKB
- TRPA1 (transient receptor potential cation channel subfamily A member 1): activator; GuideToPharmacology
- TRPV6 (transient receptor potential cation channel subfamily V member 6): activator; GuideToPharmacology

Compound: ACETALDEHYDE
